Organism: Homo sapiens
Source: miEAA, miRTarBase mature

microRNAs (3):
- hsa-let-7e-5p
- hsa-miR-206
- hsa-miR-34a-5p

microRNA set: VAMP2
